GO term: protein import into peroxisome matrix, translocation
Species: Candida albicans SC5314
Database: Gene Ontology annotations
Description: The process in which proteins are moved across the peroxisomal membrane into the matrix. It is likely that the peroxisome targeting sequence receptor remains associated with cargo proteins during translocation.
Identifier: GO:0016561
Synonyms: peroxisome matrix protein import, translocation; protein translocation during peroxisome matrix protein import; protein translocation during protein import into peroxisome matrix; protein translocation during protein transport into peroxisome matrix; protein transport into peroxisome matrix, translocation
Parent terms: is a intracellular protein transmembrane transport; part of protein import into peroxisome matrix
Aspect: biological process
Evidence codes: IBA biological aspect of ancestor

Genes annotated directly (2):
- CAALFM_C602020CA (uncharacterized protein): involved in, IBA
- PEX5 (Pex5p): involved in, IBA
